Organism: Rattus norvegicus
Source: miEAA, GO Annotations indirect mature

microRNAs (13):
rno-miR-98-5p, rno-miR-19b-3p, rno-miR-141-3p, rno-miR-34a-5p, rno-miR-9a-5p, rno-miR-17-5p, rno-miR-93-5p, rno-miR-138-5p, rno-miR-200a-3p, rno-miR-203a-3p, rno-miR-378a-3p, rno-miR-124-3p, rno-miR-140-5p

microRNA set: energy homeostasis (GO:0097009)
